Single cell expression cluster 64: Renal epithelial cells - Ion transport & homeostasis
Homo sapiens, Human Protein Atlas

Genes (105):
IFNE, CDH16, RASSF7, CYP24A1, TGS1, RNASE10, RASL11B, DDR1, ORAI3, OR2A14, RAB13, ARMC7, PKD2, CDKL1, NAPEPLD, NTN4, TOP6BL, NLRP10, CLDN8, ZNF69, MTMR10, RALBP1, MRPS6, CLDN23, LRRC61,
PLXNB2, KCP, XPO5, PPP1R3B, ERBB2, EVPLL, CCNP, MDP1, CDC42EP2, RPRM, RASAL1, ENSG00000283149, RNF5, NPAP1, KITLG, SGPL1, HNF1B, PRXL2B, ENSG00000285085, OR2A42, TRPV6, AQP2, POU3F3, TMC4, PTPA,
SLC14A2, SLC44A4, EVC, AMBRA1, ENSG00000250349, PLEKHA1, MROH6, SEC14L6, PALM3, PTGER1, ZNF90, DOC2B, ARMCX6, EPHA1, OR2A5, FAM25C, HS3ST6, MUC4, FAM50B, SSC4D, TMEM102, HTR3D, ERMP1, OR13A1, VWA7,
KRTAP2-3, AGRN, SACK1H, ARRDC1, SLC16A5, SLC9C1, SLC4A11, SEMG2, WNT9B, KLRG2, TMSB4Y, UBQLN4, GGACT, GLS2, ABO, ANKRD45, CDR2, UNC93A, HOXB3, TMEM238L, FXYD4, RNF7, COLEC10, SCTR, PLEKHG3,
GREM1, SLC35B3, PYURF, IRF6, LOXL4
